Set: PMC3200485__F2
Species: Homo sapiens
Database: Harmonizome dataset PFOCR Pathway Figure Associations 2024
Description: RGS14 at the interface of hippocampal signaling and synaptic plasticity (Pathway Figure Optical Character Recognition, )
Study: PMC3200485
Link: https://pfocr.wikipathways.org/figures/PMC3200485__F2.html
Set type: pathway
Association: protein-pathway associations extracted from figures in published literature
Measurement: association by literature curation

Genes (7):
PSD CA3 RGS14 CA1 EGF HRAS RIC8A
